Organism: Mus musculus
Source: Alliance of Genome Resources disease annotations
Evidence codes: IEA electronic annotation; TAS traceable author statement

Associated genes (1):
- Frem2 (Fras1 related extracellular matrix protein 2): implicated, TAS PMID:30802441 | implicated via orthology, IEA based on FREM2 (Hsa)

Disease: isolated cryptophthalmia
A cryptophthalmia characterized by absence of the eyelids with skin covering the eye and often an underlying malformed eye.
Identifier: DOID:0111717
Synonyms: CRYPTOP; Cryptophthalmos with Microphthalmia and Peters Anomaly; isolated unilateral or bilateral cryptophthalmos; simple ankyloblepharon
Parent terms: is a cryptophthalmia
